Transcription factor: HOXA7 (homeobox A7)
Species: Homo sapiens
Database: ChEA3 tissue library, pancreas
Content: genes co-expressed with the factor in samples of this tissue

Co-expressed genes (300):
DDX27, SNX5, HRCT1, HOXA10, ZBED2, SYTL3, CRNN, TOP1, UPK2, AATF, FLG, ZNF185, COTL1, SCEL, PLEKHA2, PPP1R18, HOXA11, ANP32B, HOXA2, RBL1, RALY, ZNF296, VAV1, FOXM1, MEOX1,
RAC2, RGS19, BDNF, SLC25A37, DOCK5, LYPD2, ATAD2, TUBGCP3, PORCN, KRT18P9, KRT8P23, PSMB8, CHAF1A, TCF19, JDP2, NMI, FTSJ1, INCENP, ALDH1A3, CTNNBL1, CDCA7L, IGHE, CEP250, AIF1L, RHOF,
YBX3, SKAP2, HNRNPA3P6, GRK6, KRT8P4, PVRIG, FGFBP1, RP11-184C23.1, C6orf15, GFI1, CDA, KRT18P44, RP11-989E6.13, LIG1, CIT, PHACTR3, TCFL5, HOXA9, RBMS2, STK4, ARHGDIB, BORA, KRT8P37, RP11-564C24.1, AC243687.1,
KRT8P46, LRRC71, TBC1D31, MYBL2, OSBPL3, ITPRID2, PCSK9, UPK3B, ARHGAP30, KRT8P24, MTBP, TMOD3, GPSM3, RPS21, DEF6, SAMHD1, RP11-551L14.8, KCNJ4, DNMT1, ADRB2, CLMB, IL9R, ACTBP1, KRT19P3, KNTC1,
RPL28, AL034550.1, FAHD2P1, ZNF488, KRT8P21, E2F8, HOXA3, FCHSD2, TAF4, PTMA, TICRR, KIF15, SECTM1, KRT8P9, NDE1, S100A11, RP11-673C5.1, KRT18P45, CRYBG1, PRR11, TMIE, KRT18P50, IER5, RBM38, CEP128,
RPL19, MDFIC, CREG2, RP11-281P11.1, STK10, PLAAT2, DUSP7, DDX60L, FERMT1, PYGL, CDC6, TAOK3, FXYD5, ZGRF1, C13orf42, EEF1D, TRIM40, LGALS9B, NCAPD2, TEAD4, KLRB1, ACSS2, ING1, BATF, SKA3,
SRGAP2D, DEK, HNRNPUL1, DUXAP2, P2RY2, MTHFD1, PSMB9, MCM3, ANO1, ATAD5, DIAPH3, DSN1, LITAF, SULT1A4, NUP50, KRT89P, CFP, SLCO1B7, JADE2, MYOF, DCBLD2, NINJ2, KRT18P33, BCL2L1, ZNF362,
SKAP1, BRIP1, FAM110A, CATSPER1, HAUS4, HDGF, CD5L, UNC5A, RP11-551L14.7, VGLL1, NLRP3, DDX12P, H2AC16, PPM1G, E2F7, MCM10, MGME1, ICAM3, SH3KBP1, FAM25A, BTN3A3, OTX1, RNF225, EZR, SH2D2A,
KRT18P66, RIN3, ZNF815P, SELL, KRT8P1, RHOD, POLQ, DNAJC21, TRAC, PTGES, KRT8P7, EVI2B, LAMA3, BARD1, TRGC2, TACC3, SPAAR, ARRB1, STK17B, VAMP5, HOXA6, CYRIB, LMNB1, NIN, CALHM2,
INPP5D, FLII, KRT8P40, MRE11, TRIM16, KIF18A, GIMAP2, KIF14, RP11-22B23.2, AC234582.2, CAV2, TRBV3-1, GAPT, FAM78A, IGHV1-3, E2F2, RP11-137D19.1, RASA3, ERBIN, PIK3CG, IKZF1, ADGRE1, BLM, SERTAD2, SART1,
CDC25B, LAIR2, KRT18P47, RP11-125O5.2, CARD8, GRID1, MSL3, DIAPH1, CCDC15, PABPC1, KRT8P6, ARPC2, NEIL3, PRPF6, FNBP1, FANCI, IL9RP3, PTPN1, MOB3A, PTPRCAP, ADSS2, H2BC7, TPD52L2, STIL, PSME3IP1,
LILRA4, RASSF3, BCL11B, PRR5L, RP11-474G23.1, H2AC17, STAP1, CCDC77, PLAC8, KRT18P51, FTH1P22, TMEM71, IL1RAPL2, LY6K, LCK, E2F1, TFDP1, RP11-378J18.10, ZIC5, PKP4, MILR1, SMARCD2, CD2, SERPINB5, KRT8P50
